Organism: Mus musculus
Source: miEAA, miRBase Seed family mature

microRNAs (1):
mmu-miR-7226-5p

microRNA set: CCAGGGA
